Organism: Homo sapiens
Source: Enrichr library Enrichr Users Contributed Lists 2020
Set type: gene lists contributed by users
Resource: https://maayanlab.cloud/Enrichr

Genes (223):
CGB5, IL6, ZNF722, SCN9A, UNC5B, SLC1A1, PIEZO2, OTOGL, PTGES, PSG8, PPP1R3B, TRIB3, DACT1, RAB11FIP1, TPST2, SLC7A5, TNFRSF10A, MEGF6, BCHE, EFEMP1, LFNG, PDE9A, INHBE, SEL1L3, TPBG,
JARID2, LYPD6, ASNS, SBSN, C1R, FRMD7, PBX1, DPYSL4, MAF, SLFN5, BNIP3, PIP5KL1, BEX2, ALDH1A1, P3H2, TNFRSF10C, RPH3AL, SOX4, CDH4, ARSI, CDK18, SLITRK5, CSF3, SULT1B1, CNTNAP3B,
PSG9, AMIGO2, SUGCT, ST8SIA5, NAP1L3, CDK15, PCDH10, SERPINB2, TMED8, HAS1, KCNG1, SLCO1B3, PSG7, ITGB3, AQP9, TGM2, NTS, MITF, NUPR1, CGB1, TMTC1, EBF2, CHST2, KAZN, LBP,
ZNF804A, BMPER, COL4A1, THEM6, GHR, MAN1A1, RASD2, THBS1, CGB3, HLA-DRB5, BDKRB2, IL7R, CHRDL1, NDRG1, ITPKB, RHOB, GBP2, LTBP1, LIF, SIGLEC15, PPP1R3C, CALCA, VWA5A, BGLAP, THBS2,
PCDH18, PSG3, SGCD, MAN1C1, AFAP1L2, MT1X, SLC7A11, LCP1, CYP1B1, SLCO1B7, IL13RA2, TMEM255B, NECAB2, CNTNAP3, CEACAM1, CNTNAP3C, PSG1, KCTD12, CGB8, IL33R, CD74, POSTN, ALDH1L1, ELMO1, GRIK2,
GPNMB, ARHGAP36, ZNF735, GBP3, NTN4, PDZRN3, CHI3L1, MSR1, SPATA4, BEX1, PSAT1, NQO1, CGB7, DENND2C, DDIT4, VSTM2L, SERPINB7, PCOLCE2, ID3, GABRG3, AKR1B10, PLXND1, CYBA, HLA-DRA, TM4SF1,
HLA-DRB4, HES1, P2RY1, PSG4, PAMR1, SLAMF7, PDPN, HMOX1, PDZD2, LIFR, ZNF679, GFPT2, SOX5, CASP1, FOXS1, TNFRSF10B, SLCO1B1, MT2A, EGLN3, ID1, CFH, TFAP2C, DIO2, CHAC1, ITGAX,
TRAM1L1, ZNF486, LAMA4, DMBT1, EEF1A2, CEACAM6, FJX1, AKR1B15, IGFBP3, C3, PHGDH, CHST1, CEACAM7, CCL2, HLA-DRB1, NCK2, BOC, RGS4, LHB, FZD7, GBP1, TNFRSF10D, CMKLR1, TDO2, MYBL2,
SH3BGR, SNAI2, TNS1, APOH, NDNF, CBS, HLA-DRB3, KRT18, CTH, ZNF506, BDKRB1, TUSC3, PALMD, CGB2, SLC25A4, BEX4, ID2, CEACAM5, PSG6, PAK3, PDE4C, FOXG1, MYD88

Gene list: slfn5 ko
